daunorubicin
Homo sapiens, Harmonizome dataset GeneRIF Biological Term Annotations

A natural product found in Actinomadura roseola. (Chemical Entities of Biological Interest Ontology, CHEBI_41977)

Set type: biological term
Association: gene-biological term associations from literature-supported statements describing functions of genes
Measurement: association by literature curation

Genes (17):
- ABCB1 (ATP binding cassette subfamily B member 1)
- ABCC1 (ATP binding cassette subfamily C member 1 (ABCC1 blood group))
- BIRC5 (baculoviral IAP repeat containing 5)
- BRCA1 (BRCA1 DNA repair associated)
- CBR1 (carbonyl reductase 1)
- CDKN1A (cyclin dependent kinase inhibitor 1A)
- CHEK1 (checkpoint kinase 1)
- ETS2 (ETS proto-oncogene 2, transcription factor)
- FLT3 (fms related receptor tyrosine kinase 3)
- MCL1 (MCL1 apoptosis regulator, BCL2 family member)
- MDM2 (MDM2 proto-oncogene)
- MECOM (MDS1 and EVI1 complex locus)
- MIR125B1 (microRNA 125b-1)
- MIR125B2 (microRNA 125b-2)
- NFKB1 (nuclear factor kappa B subunit 1)
- RAD51 (RAD51 recombinase)
- TOP2A (DNA topoisomerase II alpha)
